GO term: regulation of hematopoietic stem cell differentiation
Species: Bos taurus
Database: Gene Ontology annotations
Description: Any process that modulates the frequency, rate or extent of hematopoietic stem cell differentiation.
Identifier: GO:1902036
Synonyms: regulation of haematopoietic stem cell differentiation; regulation of haemopoietic stem cell differentiation; regulation of hemopoietic stem cell differentiation
Parent terms: is a regulation of hematopoietic progenitor cell differentiation; is a regulation of stem cell differentiation
Regulates: regulates hematopoietic stem cell differentiation
Child terms with annotated genes: negative regulation of hematopoietic stem cell differentiation (4); positive regulation of hematopoietic stem cell differentiation (1)
Aspect: biological process
Evidence codes: IEA electronic annotation; ISS sequence or structural similarity

Genes annotated directly (5):
- EIF2AK2 (eukaryotic translation initiation factor 2 alpha kinase 2): involved in, IEA
- YTHDF2 (YTH N6-methyladenosine RNA binding protein F2): involved in, ISS; IEA
- PUS7 (pseudouridine synthase 7): involved in, IEA; ISS
- SETD1A (SET domain containing 1A, histone lysine methyltransferase): involved in, IEA
- KAT5 (lysine acetyltransferase 5): involved in, IEA

Further genes annotated to more specific terms (5):
FOXC1, HSPA9, NFE2L2, TCF15, TMSB4
